Pelizaeus-Merzbacher disease, transitional form
Homo sapiens, GenCC gene-disease validity submissions

Identifier: MONDO:0017223

Genes (1):
- PLP1 (proteolipid protein 1): supportive (x-linked, Orphanet) PMID:20301361
